Organism: Homo sapiens
Source: ChEA3 tissue library, skin
Content: genes co-expressed with the factor in samples of this tissue

Co-expressed genes (300):
PKP3, LAD1, SACK1H, SFN, ELMO3, JUP, GNA15, PPP1R13L, CBLC, GJB3, KRT14, ZNF385A, EPS8L2, CLTB, RHOD, KLC3, KRT5, BAIAP2, ESRP2, LIMK2, TRIM29, PLCH2, SOX15, SEMA3F, S100A14,
PRRG2, EFNB1, HR, S1PR5, HOXC13, SDC1, MINK1, ARRDC1, EPN3, HSPB1, CITED4, CNKSR1, PKP1, TOLLIP, NOTCH1, ADAM15, PTK6, MDFI, HES2, RTKN, B4GALNT3, CES2, ENTPD2, CYB5R1, ZBTB7B,
SH3BP1, SPINT1, LLGL2, TENT5B, RASSF7, SYNGR2, COL17A1, ST14, NHSL3, TMEM102, PACSIN3, SACK1G, S100A16, MICALL1, PLEKHG5, TMEM79, ARHGEF4, PRKCZ, PAK6, C6orf132, AMN, EPHB3, TUBA4A, EVPL, REEP4,
SYTL1, DDR1, IL20RB, SLC38A5, STARD10, NAPRT, RNF126, CD164L2, CRYBG2, CAPN1, CDC42BPG, CARD10, ALDH4A1, PLEKHN1, DUOXA1, SULF2, GREP1, JAG2, TNS4, DTX2, MROH6, CEP170B, OPLAH, SSH3, PWWP2B,
ZNF598, MVK, FXYD3, KRT17, ALS2CL, STAP2, ZNF219, DEF6, TGM1, KLK11, EFNA3, SH3GLB2, KDF1, DUSP7, MVD, MARK2, ANO9, ANXA8L1, GIPC1, MAPKAPK3, BICD2, EFNA1, TMEM238, TMEM40, KLK8,
PDLIM4, LGALS9B, IFFO2, RAB40C, AC007325.2, RBBP8NL, GUK1, PLD2, GJB5, CAMSAP3, DVL1, PRKD2, GRB7, TACSTD2, ESRRA, RIPK4, LYPD3, CUL9, OVOL2, PPDPF, ITPKC, SP6, ERF, NIPAL4, TMBIM1,
ABLIM2, TMEM139, RXRA, IMPA2, RAPGEFL1, FOXN1, PER1, ANXA8, INAVA, WNT10A, MFSD2A, CLUH, SRMS, ZNF524, TINCR, GRHL3, ADIPOR1, PLA2G4B, USH1G, ARTN, TMEM184A, DNAJB2, IGSF9, STXBP2, PRSS8,
RHOV, FGF11, SPINT2, TMEM63B, CCDC120, ATG4D, BCAM, RAB25, SCRIB, LSR, HOXC12, SLC27A4, NTF4, SERINC2, SLC2A1, GPR87, KRT6A, AP1G2, TTLL12, HIP1R, ETS2, CPTP, ASCL2, DLK2, DLL1,
ARHGEF16, CDH3, LGALS9C, KIFC2, PPL, SCN4B, MYC, RNASEH2CP1, CEBPA, BBLN, HEBP2, ITGB4, TMEM259, LPAR5, RIN1, MAPK13, DUOX1, LY6D, IRF6, PDLIM1, C19orf33, FBXO2, KRT16P6, KRT6B, PITPNM3,
PPFIA3, JUNB, EPHB4, PNLIPRP3, RPS6KA1, MIB2, CLDN1, KRT17P1, RTN4R, CSTB, CRB3, KCTD1, CTB-60B18.23, ARHGEF5, TJP2, SULT2B1, TENM2, MST1R, FGFBP1, ESPN, IL17RE, AJUBA, RPS6KB2, CTDSPL, MAP7D1,
PCSK9, RBCK1, KRT16P5, KLRG2, CNOT12, UBAC1, CELSR2, KLK10, BICDL2, ARHGEF37, RPS6KA4, DMKN, RARG, TSTD1, GALNT18, VIPR1, SEMA4A, GM2A, ARPC5L, CD1D, SLC66A2, IL22RA1, SLC20A2, NBEAL2, KREMEN2,
LMTK3, ARHGAP27, DUS1L, F2RL1, MAPKBP1, CA12, INPP5D, GRK2, TNK2, AFAP1L2, SACK1F, ZNF205, CASZ1, ZNF710, TRABD, C1orf116, BNC1, NR1D1, PLEK2, EPS8L1, MBD1, TOM1L2, SLC6A11, MKNK2, CYP27B1

Transcription factor: IRX4 (iroquois homeobox 4)
